protein kinase CK2 complex
Canis lupus familiaris, Gene Ontology annotations

A protein complex that possesses protein serine/threonine kinase activity, and contains two catalytic alpha subunits and two regulatory beta subunits. Protein kinase CK2 complexes are found in nearly every subcellular compartment, and can phosphorylate many protein substrates in addition to casein.

Identifier: GO:0005956
Synonyms: casein kinase II complex
Parent terms: is a intracellular protein-containing complex; is a serine/threonine protein kinase complex
Aspect: cellular component
Evidence codes: IBA biological aspect of ancestor; IEA electronic annotation

Genes annotated directly (3):
- CSNK2A2 (casein kinase 2 alpha 2): part of, IEA
- CSNK2A1 (casein kinase 2 alpha 1): part of, IBA; IEA
- CSNK2B (casein kinase 2 beta): part of, IEA
